Organism: Pan paniscus
Source: singleCellBase
Tissue: Brain

Markers, PMID 32424074 (31):
- HES1 (hes family bHLH transcription factor 1)
- HLA-DRA
- NDRG2 (NDRG family member 2)
- CST3 (cystatin C)
- FGFR3 (fibroblast growth factor receptor 3)
- PDGFRA (platelet derived growth factor receptor alpha)
- APOE (apolipoprotein E)
- ATP1A4 (ATPase Na+/K+ transporting subunit alpha 4)
- LGI4 (leucine rich repeat LGI family member 4)
- SOX2 (SRY-box transcription factor 2)
- SLC17A7 (solute carrier family 17 member 7)
- SPARCL1 (SPARC like 1)
- ADGRV1 (adhesion G protein-coupled receptor V1)
- NEUROD1 (neuronal differentiation 1)
- AQP4 (aquaporin 4)
- GJA1 (gap junction protein alpha 1)
- COL5A3 (collagen type V alpha 3 chain)
- CLU (clusterin)
- MBP (myelin basic protein)
- PTPRZ1 (protein tyrosine phosphatase receptor type Z1)
- MT3 (metallothionein 3)
- RELN (reelin)
- EMX2 (empty spiracles homeobox 2)
- PCP4 (Purkinje cell protein 4)
- TIAM1 (TIAM Rac1 associated GEF 1)
- GFAP (glial fibrillary acidic protein)
- RGCC (regulator of cell cycle)
- SLC1A2 (solute carrier family 1 member 2)
- SLC1A3 (solute carrier family 1 member 3)
- LOC100987488 (metallothionein-1F)
- AGT (angiotensinogen)

Cell type: Astrocytes, Brain
Papers: Single-cell-resolution transcriptome map of Human, chimpanzee, bonobo, and macaque brains
